Organism: Mus musculus
Source: miEAA, miRTarBase mature

microRNAs (1):
- mmu-miR-425-5p

microRNA set: Gid8
